Gene list: ZNF440 human tf ARCHS4 coexpression
Species: Homo sapiens
Database: Enrichr library ARCHS4 TFs Coexp
Set type: genes whose expression correlates most with the named gene across public RNA-seq samples
Resource: http://amp.pharm.mssm.edu/archs4

Genes (299):
ABCA13, AC156455.2, ACOT11, ADAMTSL3, ADGRD2, AGBL2, AK7, AL353898.1, ALDH3B1, AMY1C, ANKRD36B, ANKUB1, AP006285.1, AP006285.2, AP4S1, APOBEC4, ARID2, ASB3, ASTN2, BPIFB1, C10orf67, C11orf16, C11orf97, C12orf60, C1orf87,
C2CD3, C2orf81, C2orf92, C4orf36, C7orf57, CA5A, CABP4, CAPS, CAPS2, CAPSL, CATIP, CCDC122, CCDC125, CCDC146, CCDC17, CCDC170, CCDC180, CCDC190, CCDC30, CCDC33, CCDC40, CCDC60, CCDC78, CD164L2, CDHR3,
CDHR4, CFAP100, CFAP141, CFAP157, CFAP221, CFAP263, CFAP43, CFAP44, CFAP45, CFAP46, CFAP52, CFAP53, CFAP57, CFAP65, CFAP69, CFAP70, CFAP73, CFAP74, CFAP90, CFAP91, CFAP97D1, CHST12, CHST6, CHST9, CIBAR2,
CIMAP3, CIMIP1, CIMIP2B, CLIC6, CLXN, CNGA4, CNKSR3, CR392000.1, CROCC2, CTB-134H23.3, CTC-281F24.3, CXCL17, CYP2F1, CYP3A43, CYP46A1, CYP4B1, CYSLTR1, DCDC2B, DLEC1, DNAH10, DNAH12, DNAH2, DNAH3, DNAH5, DNAH7,
DNAH9, DNAI1, DNAI2, DNAJB13, DNALI1, DRC1, DRC3, DRC7, DRC8, DTHD1, DZANK1, ECRG4, ECT2L, EFCAB12, EFCAB3, EFCAB6, EFHB, EFHC1, EPPIN, ERICH3, ERN2, EYS, F2RL3, FAM216B, FAM221A,
FAM227A, FAM228B, FAM241A, FBXL18, FEM1C, FHAD1, FOXJ1, FOXL2NB, FRK, FRMPD2, FSIP2, FTO, GALR1, GAS2L2, GK5, GOLGA2P5, GSG1, GTF2IRD2, GYG2P1, HCAR1, HELB, HOATZ, HYDIN, IFT172, INTU,
IZUMO2, KCNE1, KIAA2012, KIF19, KIF6, KIR3DX1, KRT36, LDLRAD1, LRRC10B, LRRC23, LRRC34, LRRC43, LRRC46, LRRC71, LRRC74B, LRTOMT, MAP3K19, MAPK15, MCF2L2, MIPOL1, MMS22L, MORC4, MORN1, MORN3, MPV17L,
MRPS17P1, MS4A8, MTND4P30, MTO1, MYCBPAP, MYLK3, NEK5, NMNAT1, NPFFR1, NPHP1, NUGGC, NWD1, ODAD1, ODAD2, ODAD3, ODF2L, OLA1P3, OR7D2, ORC4, PCDHA4, PDE4C, PGBD4, PKD1L2, PLEKHG7, PLEKHS1,
PRR29, PRSS27, RAB36, RABL2A, RABL2B, RDH13, RND3, ROPN1L, RP1, RP11-111M22.2, RP11-153M7.3, RP11-307A17.2, RP11-455G16.1, RP11-467J12.4, RP11-484L7.2, RP11-586D19.1, RPAP2, RPP14, RSPH1, RSPH10B, RSPH10B2, RSPH4A, SAXO2, SCGB1A1, SEC14L3,
SLC14A2, SLC25A16, SLC35A3, SLC35E3, SLC44A4, SLC60A2, SNTN, SPAG17, SPAG6, SPATA18, SPATA6L, SPEF1, SPEF2, SPIRE2, STK33, STMND1, STOML3, STPG1, TCTN1, TCTN2, TEKT1, TEKT2, TEKT4, TLCD2, TMC4,
TMEM116, TMEM190, TMEM192, TMEM212, TMEM213, TMEM231, TMEM68, TOGARAM2, TPPP3, TRIM73, TSLIG3C, TSPAN1, TSPAN19, TTC16, TTLL10, TTLL9, TUBA4B, UBXN10, VWA3B, WDPCP, WDR38, WFDC2, WFDC6, WTIP, XPNPEP3,
YWHAQP5, ZBBX, ZBTB25, ZBTB8B, ZMYND10, ZNF26, ZNF273, ZNF37A, ZNF37BP, ZNF382, ZNF383, ZNF471, ZNF506, ZNF562, ZNF660, ZNF665, ZNF670-ZNF695, ZNF713, ZNF716, ZNF791, ZNF793, ZNF8, ZNF814, ZNF891
